Organism: Pseudomonas aeruginosa PAO1
Source: Gene Ontology annotations
Aspect: biological process
Evidence codes: IBA biological aspect of ancestor; IEA electronic annotation

Genes annotated directly (2):
- metY (O-acetylhomoserine aminocarboxypropyltransferase): involved in, IBA
- sahH (adenosylhomocysteinase): involved in, IEA

GO term: L-homocysteine biosynthetic process
The chemical reactions and pathways resulting in the formation of L-homocysteine.
Identifier: GO:0071269
Synonyms: L-homocysteine anabolism; L-homocysteine biosynthesis; L-homocysteine formation; L-homocysteine synthesis
Parent terms: is a sulfur amino acid biosynthetic process; is a serine family amino acid biosynthetic process; is a homocysteine metabolic process; is a non-proteinogenic amino acid biosynthetic process
